Amphetamine-Related Disorders
Homo sapiens, DisGeNET, curated associations

UMLS: C0236733
Class: Mental or Behavioral Dysfunction

Associated genes (75):
- ACHE (acetylcholinesterase (Yt blood group)): score 0.30; CTD; 1 papers
- ADORA2A (adenosine A2a receptor): score 0.30; CTD; 1 papers
- AKT1 (AKT serine/threonine kinase 1): score 0.30; CTD; 1 papers
- AOAH (acyloxyacyl hydrolase): score 0.30; CTD; 1 papers
- ARRB2 (arrestin beta 2): score 0.30; CTD; 1 papers
- BDNF (brain derived neurotrophic factor): score 0.30; CTD; 1 papers
- CDH13 (cadherin 13): score 0.30; CTD; 1 papers
- CENPCP1 (centromere protein C pseudogene 1): score 0.30; CTD; 1 papers
- COMT (catechol-O-methyltransferase): score 0.30; CTD; 1 papers
- CYP2D6 (cytochrome P450 family 2 subfamily D member 6 (gene/pseudogene)): score 0.30; CTD; 1 papers
- CD55 (CD55 molecule (Cromer blood group)): score 0.30; CTD; 1 papers
- DRD1 (dopamine receptor D1): score 0.30; CTD; 2 papers
- DRD2 (dopamine receptor D2): score 0.30; CTD; 3 papers
- DRD3 (dopamine receptor D3): score 0.30; CTD; 1 papers
- DRD4 (dopamine receptor D4): score 0.30; CTD; 1 papers
- EPHX1 (epoxide hydrolase 1): score 0.30; CTD; 1 papers
- FHIT (fragile histidine triad diadenosine triphosphatase): score 0.30; CTD; 1 papers
- FOS (Fos proto-oncogene, AP-1 transcription factor subunit): score 0.30; CTD; 1 papers
- GABRG2 (gamma-aminobutyric acid type A receptor subunit gamma2): score 0.30; CTD; 1 papers
- GDNF (glial cell derived neurotrophic factor): score 0.30; CTD; 1 papers
- GRM2 (glutamate metabotropic receptor 2): score 0.30; CTD; 1 papers
- GSTM1 (glutathione S-transferase mu 1): score 0.30; CTD; 1 papers
- GSTP1 (glutathione S-transferase pi 1): score 0.30; CTD; 1 papers
- GSTT1 (glutathione S-transferase theta 1): score 0.30; CTD; 2 papers
- NRG1 (neuregulin 1): score 0.30; CTD; 1 papers
- HTR1B (5-hydroxytryptamine receptor 1B): score 0.30; CTD; 1 papers
- HTR3A (5-hydroxytryptamine receptor 3A): score 0.30; CTD; 1 papers
- HTR6 (5-hydroxytryptamine receptor 6): score 0.30; CTD; 1 papers
- MYO5B (myosin VB): score 0.30; CTD; 1 papers
- NOS1 (nitric oxide synthase 1): score 0.30; CTD; 1 papers
- NPY1R (neuropeptide Y receptor Y1): score 0.30; CTD; 1 papers
- OPRM1 (opioid receptor mu 1): score 0.30; CTD; 1 papers
- SERPINA5 (serpin family A member 5): score 0.30; CTD; 1 papers
- PDE4B (phosphodiesterase 4B): score 0.30; CTD; 1 papers
- PDE4D (phosphodiesterase 4D): score 0.30; CTD; 1 papers
- PDE6C (phosphodiesterase 6C): score 0.30; CTD; 1 papers
- PDYN (prodynorphin): score 0.30; CTD; 1 papers
- PLAT (plasminogen activator, tissue type): score 0.30; CTD; 1 papers
- POU5F1 (POU class 5 homeobox 1): score 0.30; CTD; 1 papers
- PRKG1 (protein kinase cGMP-dependent 1): score 0.30; CTD; 1 papers
- MAP2K5 (mitogen-activated protein kinase kinase 5): score 0.30; CTD; 1 papers
- RELA (RELA proto-oncogene, NF-kB subunit): score 0.30; CTD; 1 papers
- SLC6A3 (solute carrier family 6 member 3): score 0.30; CTD; 1 papers
- SLC6A4 (solute carrier family 6 member 4): score 0.30; CTD; 1 papers
- SLC6A9 (solute carrier family 6 member 9): score 0.30; CTD; 1 papers
- SNCA (synuclein alpha): score 0.30; CTD; 1 papers
- PRDM2 (PR/SET domain 2): score 0.30; CTD; 1 papers
- CUBN (cubilin): score 0.30; CTD; 1 papers
- LARGE1 (LARGE xylosyl- and glucuronyltransferase 1): score 0.30; CTD; 1 papers
- PICK1 (protein interacting with PRKCA 1): score 0.30; CTD; 1 papers
- RAPGEF5 (Rap guanine nucleotide exchange factor 5): score 0.30; CTD; 1 papers
- HS3ST4 (heparan sulfate-glucosamine 3-sulfotransferase 4): score 0.30; CTD; 1 papers
- RALY (RALY heterogeneous nuclear ribonucleoprotein): score 0.30; CTD; 1 papers
- ZNF423 (zinc finger protein 423): score 0.30; CTD; 1 papers
- ASTN2 (astrotactin 2): score 0.30; CTD; 1 papers
- ACSL6 (acyl-CoA synthetase long chain family member 6): score 0.30; CTD; 1 papers
- FKBP15 (FKBP prolyl isomerase family member 15): score 0.30; CTD; 1 papers
- PSD3 (pleckstrin and Sec7 domain containing 3): score 0.30; CTD; 1 papers
- AK5 (adenylate kinase 5): score 0.30; CTD; 1 papers
- RGS17 (regulator of G protein signaling 17): score 0.30; CTD; 1 papers
- PCOLCE2 (procollagen C-endopeptidase enhancer 2): score 0.30; CTD; 1 papers
- CCHCR1 (coiled-coil alpha-helical rod protein 1): score 0.30; CTD; 1 papers
- MTARC2 (mitochondrial amidoxime reducing component 2): score 0.30; CTD; 1 papers
- CSMD1 (CUB and Sushi multiple domains 1): score 0.30; CTD; 1 papers
- SMYD3 (SET and MYND domain containing 3): score 0.30; CTD; 1 papers
- MTARC1 (mitochondrial amidoxime reducing component 1): score 0.30; CTD; 1 papers
- ZNF385D (zinc finger protein 385D): score 0.30; CTD; 1 papers
- TRPM3 (transient receptor potential cation channel subfamily M member 3): score 0.30; CTD; 1 papers
- DCSTAMP (dendrocyte expressed seven transmembrane protein): score 0.30; CTD; 1 papers
- USP48 (ubiquitin specific peptidase 48): score 0.30; CTD; 1 papers
- PROKR2 (prokineticin receptor 2): score 0.30; CTD; 1 papers
- SGCZ (sarcoglycan zeta): score 0.30; CTD; 1 papers
- LINGO2 (leucine rich repeat and Ig domain containing 2): score 0.30; CTD; 1 papers
- COL28A1 (collagen type XXVIII alpha 1 chain): score 0.30; CTD; 1 papers
- SH3RF3 (SH3 domain containing ring finger 3): score 0.30; CTD; 1 papers
